# T cell, Ovary, Ovarian Cancer

Organism: Homo sapiens
Source: CellMarker 2.0
Tissue: Ovary
Condition: Ovarian Cancer

Marker genes (13):
- GZMA (granzyme A): experiment (PMID 34775482)
- IL2RA (interleukin 2 receptor subunit alpha): experiment (PMID 32762710)
- CCL4 (C-C motif chemokine ligand 4): experiment (PMID 34775482)
- IL7R (interleukin 7 receptor): reported as CD127; experiment (PMID 30713791)
- FOXP3 (forkhead box P3): experiment (PMID 32762710)
- IL32 (interleukin 32): experiment (PMID 34775482)
- CD28 (CD28 molecule): experiment (PMID 30713791)
- NKG7 (natural killer cell granule protein 7): experiment (PMID 34775482)
- CD8A (CD8 subunit alpha): reported as CD8; experiment (PMID 31623682)
- CCL5 (C-C motif chemokine ligand 5): experiment (PMID 34775482)
- CD4 (CD4 molecule): experiment (PMID 32762710, 33933142)
- CD3: experiment (PMID 31623682)
- CTLA4 (cytotoxic T-lymphocyte associated protein 4): experiment (PMID 32762710)

Cell Ontology: CL:0000084
Papers: Immune profiling and identification of prognostic immune-related risk factors in human ovarian cancer. Oncoimmunology 2019 (PMID 30713791) | Dissociation of solid tumor tissues with cold active protease for single-cell RNA-seq minimizes conserved collagenase-associated stress responses. Genome biology 2019 (PMID 31623682) | Demystifying “drop-outs” in single-cell UMI data. Genome biology 2020 (PMID 32762710) | The lnc-CTSLP8 upregulates CTSL1 as a competitive endogenous RNA and promotes ovarian cancer metastasis. Journal of experimental & clinical cancer research : CR 2021 (PMID 33933142) | Single-cell RNA-seq highlights a specific carcinoembryonic cluster in ovarian cancer. Cell death & disease 2021 (PMID 34775482)
